Relations of Homo sapiens UTY in curated interaction databases, through Pathway Commons

UTY interacts with ACTB (DIP) [PMID 19047629, 19433796]; APOC3 (IntAct/BioGRID) [PMID 24981860]; ASH2L (IntAct/DIP/BioGRID) [PMID 19047629, 19433796, 24981860]; DCD (IntAct/BioGRID) [PMID 24981860]; DDX24 (BioGRID) [PMID 35864588]; DPY30 (DIP) [PMID 19047629]; HRG (IntAct/BioGRID) [PMID 24981860]; KDM6A (DIP) [PMID 19047629, 19433796]; KIF1C (IntAct/BioGRID) [PMID 26496610]; KMT2B (DIP) [PMID 19047629, 19433796]; KMT2C (IntAct/DIP/BioGRID) [PMID 19047629, 19433796, 24981860]; KMT2D (IntAct/BioGRID) [PMID 24981860]; MEP1B (IntAct) [PMID 27180358]; NCOA6 (IntAct/DIP/BioGRID) [PMID 19047629, 19433796]; NR3C1 (BioGRID) [PMID 31182584]; PAGR1 (BioGRID) [PMID 33961781]; PAXIP1 (DIP) [PMID 19047629, 19433796]; PCNA (IntAct/BioGRID) [PMID 26496610]; PRDX2 (BioGRID) [PMID 21988832]; PRKD2 (BioGRID) [PMID 30652415]; PRKN (BioGRID) [PMID 35509820]; RBBP5 (IntAct/DIP/BioGRID) [PMID 19047629, 19433796, 24981860]; SERPINB12 (IntAct/BioGRID) [PMID 24981860]; TLE1 (BioGRID/HPRD) [PMID 9854018]; TLE2 (BioGRID/HPRD) [PMID 9854018].
UTY interacts with TP53BP1 (DIP) [PMID 19433796]; USP7 (BioGRID) [PMID 36243803]; WDR5 (IntAct/DIP/BioGRID) [PMID 19047629, 19433796, 24981860].